ATB
Homo sapiens, LncTarD

Positively regulated targets (2):
- CDK2 (cyclin dependent kinase 2): Colorectal cancer, ceRNA(miR-200c), cell proliferation(+);apoptosis process(-);cell viability(+); PMID 31222825
- YY1 (YY1 transcription factor): Pre-eclampsia, ceRNA(miR-651-3p), cell migration(+);cell invasion(+); PMID 33942988

Negatively regulated targets (4):
- TGFB1 (transforming growth factor beta 1): Kidney disease, epithelial to mesenchymal transition(+); PMID 31700899
- MIR223 (microRNA 223): Osteoarthritis, inflammatory response(-);MyD88/NF-kB signaling pathway(-);p38/MAPK signaling pathway(-); PMID 30771739
- miR-200: Hepatocellular carcinoma, sponge, cell metastasis(+); PMID 34869051
- MIR126 (microRNA 126): Endometrial cancer, sponge, cell migration(+);cell invasion(+);PIK3R2/Sox2 signaling pathway(+);epithelial to mesenchymal transition(+); PMID 30601064
